Organism: Sus scrofa
Source: Gene Ontology annotations
Aspect: biological process
Evidence codes: IBA biological aspect of ancestor; IEA electronic annotation

Genes annotated directly (1):
- CYLD (CYLD lysine 63 deubiquitinase): involved in, IBA

Genes annotated directly: involved in, IEA (9):
BIRC2 FASLG IPMK ITPK1 MLKL PGAM5 RIPK1 RIPK3 TRPM7

Further genes annotated to more specific terms (4):
- ZBP1 (Z-DNA binding protein 1)
- TNF (tumor necrosis factor)
- FAS (Fas cell surface death receptor)
- TLR3 (toll like receptor 3)

GO term: necroptotic process
A programmed necrotic cell death process which begins when a cell receives a signal (e.g. a ligand binding to a death receptor or to a Toll-like receptor), and proceeds through a series of biochemical events (signaling pathways), characterized by activation of receptor-interacting serine/threonine-protein kinase 1 and/or 3 (RIPK1/3, also called RIP1/3) and by critical dependence on mixed lineage kinase domain-like (MLKL), and which typically lead to common morphological features of necrotic cell death. The process ends when the cell has died. The process is divided into a signaling phase, and an execution phase, which is triggered by the former.
Identifier: GO:0070266
Synonyms: RIPK1-mediated regulated necrosis
Parent terms: is a programmed necrotic cell death
Child terms with annotated genes: necroptotic signaling pathway (8); execution phase of necroptosis (2); ripoptosome assembly involved in necroptotic process (2)
